Organism: Rattus norvegicus
Source: Gene Ontology annotations
Aspect: biological process
Evidence codes: IEA electronic annotation; ISO sequence orthology; ISS sequence or structural similarity

Genes annotated directly (3):
- Parp1 (poly (ADP-ribose) polymerase 1): involved in, ISS; IEA; ISO
- Parp2 (poly (ADP-ribose) polymerase 2): involved in, ISO
- Parp3 (poly (ADP-ribose) polymerase family, member 3): involved in, IEA; ISO

GO term: DNA ADP-ribosylation
The covalent attachment of an ADP-ribosyl group to a residue in double-stranded DNA.
Identifier: GO:0030592
Parent terms: is a DNA modification
